ubiquitin ligase complex
Canis lupus familiaris, Gene Ontology annotations

A protein complex that includes a ubiquitin-protein ligase and enables ubiquitin protein ligase activity. The complex also contains other proteins that may confer substrate specificity on the complex.

Identifier: GO:0000151
Parent terms: is a intracellular protein-containing complex; is a transferase complex
Child terms with annotated genes: nuclear ubiquitin ligase complex (42); cytoplasmic ubiquitin ligase complex (11); cullin-RING ubiquitin ligase complex (188); HULC complex (6); GID complex (8); LUBAC complex (3); Rad6-Rad18 complex (1); BRE1 E3 ubiquitin ligase complex (2); Parkin-FBXW7-Cul1 ubiquitin ligase complex (3)
Aspect: cellular component
Evidence codes: IBA biological aspect of ancestor; IEA electronic annotation

Genes annotated directly (2):
- RING1 (ring finger protein 1): part of, IEA; IBA
- RNF2 (ring finger protein 2): part of, IEA; IBA

Genes annotated directly: part of, IEA (48):
WDSUB1 UBR4 DYRK2 UBE2V1 NEDD4 DCUN1D2 DCUN1D1 FBXL12 A0A8I3P8I3 TRAF2 UBE2J2 RBCK1 TRIM27 FBXO4 PRPF19 LOC119877539 RNF20 MIB2 SHARPIN RANBP9 ASB2 KLHDC2 DCUN1D5 TIFA RNF40
TOPORS ELOC PPIL2 STUB1 DCUN1D4 RMND5A UBE4A FBXO7 BMI1 DCUN1D3 GID4 RANBP10 BRAP RNF168 IKBKG RBBP6 UBE4B ELOB UBE3D CAND1 RNF123 KLHDC1 FBXO8

Genes annotated directly: part of, IBA; IEA (14):
RNF11 FEM1C TRAF7 ABTB1 PRKN ASB1 UBR2 UBR1 YPEL5 UBR3 FEM1A GID8 AMFR UBAC1

Genes annotated directly: part of, IBA (8):
- ANKIB1 (ankyrin repeat and IBR domain containing 1)
- ARIH1 (ariadne RBR E3 ubiquitin protein ligase 1)
- ASB12 (ankyrin repeat and SOCS box containing 12)
- RNF14 (ring finger protein 14)
- RNF144A (ring finger protein 144A)
- RNF144B (ring finger protein 144B)
- RNF19A (ring finger protein 19A, RBR E3 ubiquitin protein ligase)
- RNF217 (ring finger protein 217)

Further genes annotated to more specific terms (218):
KBTBD8 SPSB1 FBXL6 ANKRD9 RNF7 OS9 HDAC6 FBXO31 AMBRA1 DCAF1 KLHL20 ANAPC7 FBXO44 DCAF10 FBXO11 ARMC8 UBE2S ANAPC1 KLHL15 KLHDC10 FBXO27 ZSWIM5 CUL4B FBXL4 FBXL7
FBXW7 SPSB4 FBXL22 KLHL11 BCOR DDB1 LRRC41 ANAPC5 PEF1 KLHL30 KLHL22 FBXW8 UBE2U PHC2 KCTD5 LOC102156002 KLHL8 CCNF LOC111090648 FBXL3 ANAPC13 ASB9 CKS2 WDR26 ANAPC11
KLHL38 FBXL13 KBTBD12 LRR1 CBX7 RBX1 UBE2J1 HERPUD1 ANAPC15 FBXO48 CRBN LOC609540 LOC100856010 FBXO15 KCTD10 CBX8 A0A8I3N2M5 KLHL41 BARD1 MAD2L2 LOC119868768 FBXL14 CDC26 FBXO42 A0A8I3P4F1
FBXO32 CUL1 CDC23 KLHL21 TRIM21 DCAF17 MTPN NCCRP1 FEM1B SPSB2 PCGF6 CBX6 MAEA KLHL17 FBXL19 ASB4 FBXL16 PCGF1 COMMD1 FBXL17 TMEM183A DCAF7 LOC491793 ZYG11B DCAF11
DCAF13 DEPDC5 CBX4 FBXO9 ANAPC4 A0A8I3NCD1 KBTBD13 CDC20 KCTD2 ERCC8 KLHL32 CKS1B KLHL2 KEAP1 CDC20B TNFAIP1 FBXO39 FBXO6 KLHL36 A0A8I3PKY7 FBXO2 KLHL35 CUL5 FBXL18 ASB7
FBXL8 ARIH2 FZR1 FBXO25 BRCA1 DCAF5 PRAME KLHL7 KLHL6 FBXL15 CUL7 SOCS7 APPBP2 FBXL2 A0A8I3NFQ4 CBX2 FBXO45 CUL3 FBXO36 RAD18 A0A8I3P1G9 CUL4A GLMN PHC1 USP47
ZYG11A PLAA CUL2 AMN1 LOC119868778 KLHL25 FBXO17 WDTC1 SPOPL ANAPC16 DCAF15 FBXW5 KLHL29 KLHL10 KCTD17 A0A8I3S0P7 TNKS2 ANAPC10 SKP1 KLHL4 KBTBD2 TRPC4AP FBXL5 KLHL13 VCP
LOC492114 ANAPC2 DMAC2 CDC27 RMND5B FBXO46 KBTBD6 ENC1 VHL RNF31 KCTD13 UBE2B ZSWIM6 DCAF16 KLHL18 DCAF12 ZSWIM8 CACYBP DCAF4 DCAF6 KLHL24 SPSB3 ZSWIM4 DCAF8 ASB16
KLHL40 DDB2 DET1 KLHL42 RAD51 PCGF2 FAM8A1 CDC16 FBXW4 SPOP SAMD7 DTL ERLEC1 SKP2 FBXL20 PHC3 ZER1 CUL9
